NLGN3
Homo sapiens, Harmonizome dataset Pathway Commons Protein-Protein Interactions

neuroligin 3. This gene encodes a member of a family of neuronal cell surface proteins. Members of this family may act as splice site-specific ligands for beta-neurexins and may be involved in the formation and remodeling of central nervous system synapses. Mutations in this gene may be associated with autism and Asperger syndrome. Multiple transcript variants encoding distinct isoforms have been identified for this gene. [provided by RefSeq, Oct 2009] (NCBI Entrez Gene Database, 54413)

Link: http://www.ncbi.nlm.nih.gov/gene/54413
Set type: interacting protein
Association: protein-protein associations from low-throughput or high-throughput protein-protein interaction data
Measurement: association by data aggregation

Genes (7):
DLG2, DLG3, DLG4, MEOX2, NRXN1, NRXN3, PRDX2
